Organism: Mus musculus
Source: CellMarker 2.0
Tissue: Brain
Condition: normal

Marker genes (5):
- Cd19 (CD19 antigen): experiment (PMID 35379934)
- Cd22 (CD22 antigen): experiment (PMID 32640942)
- Cd79a (CD79A antigen (immunoglobulin-associated alpha)): experiment (PMID 35379934)
- Iglc3 (immunoglobulin lambda constant 3): experiment (PMID 34731000)
- Vpreb3 (V-set pre-B cell surrogate light chain 3): experiment (PMID 34949812)

Cell type: B cell, Brain
Cell Ontology: CL:0000236
Papers: A single-cell atlas of mouse brain macrophages reveals unique transcriptional identities shaped by ontogeny and tissue environment. Nature neuroscience 2019 (PMID 31061494) | Sustained Increases in Immune Transcripts and Immune Cell Trafficking During the Recovery of Experimental Brain Ischemia. Stroke 2020 (PMID 32640942) | CCR2 deficiency alters activation of microglia subsets in traumatic brain injury. Cell reports 2021 (PMID 34551293) | Deletion of Abi3 gene locus exacerbates neuropathological features of Alzheimer's disease in a mouse model of Aβ amyloidosis. Science advances 2021 (PMID 34731000) | Benchmarking atlas-level data integration in single-cell genomics. Nature methods 2021 (PMID 34949812) | Sublethal enteroviral infection exacerbates disease progression in an ALS mouse model. Experimental & molecular medicine 2022 (PMID 35379934)
